# snRNA processing (GO:0016180)

Organism: Drosophila melanogaster
Source: FlyEnrichr library GO Biological Process GeneRIF
Set type: genes linked to the term through PubMed papers that mention both

Genes (11):
- SmD1 (Small ribonucleoprotein particle protein SmD1)
- AGO3 (Argonaute 3)
- Cbp80 (cap binding protein 80)
- armi (armitage)
- Sym (Symplekin)
- zuc (zucchini)
- 192347
- Cpsf100 (Cleavage and polyadenylation specificity factor 100)
- piwi (P-element induced wimpy testis)
- Cpsf73 (Cleavage and polyadenylation specificity factor 73)
- aub (aubergine)
